# TEAD4 SKNSH HG19

Organism: Homo sapiens
Source: ChEA3, ENCODE ChIP-seq library
Content: genes bound by the factor in one ENCODE ChIP-seq experiment

Putative targets (434):
AVPI1, SPTAN1, PRR7, SNORD2, SNORD11, OSMR, LRP6, LYPD1, CPA4, GADD45A, TOP3B, PAPPA, PPP1CC, GART, ELK3, TEAD4, TRIM25, TRIM41, NEXN, PITPNC1, MIR199A2, ANG, RASGRP3, SON, YWHAE,
CLK1, SRSF2, MIRLET7I, MPP4, OR2F2, H4C8, PCOLCE, WWC2, REV3L, CCDC85B, CCN2, KMT2E, MIR21, VTRNA1-1, H3-3B, S100A2, MIR155, TRIM47, PRR11, EIF4G2, PTPRK, FZD7, RABEP1, CLTC, MCC,
MED16, VEGFC, DDR2, BHLHE40, COPS6, KRT80, QKI, CNN3, NBR1, LARP6, MIR548AD, NCOA7, H1-2, LGALS1, MIR663A, CLCF1, ASAP1, ROCK2, SPRED2, NRP1, MIR4521, JKAMP, SH3RF1, DDAH1, SRSF3,
TCF12, DNM3OS, COX20, MIR4439, AGBL5, SH2D7, CHTOP, CBX3, ZFP36L1, CCDC12, FIBP, CCDC107, SPRED1, HNRNPA3, MIR942, ST6GALNAC3, RNU4ATAC, ANKRD1, ARID2, MFAP4, JUNB, TRIM7, POLR3E, TJP2, RIPK2,
LINC00324, MARCHF4, LAMB2, IRF2BP2, APOLD1, IDE, MIR3973, MIR4472-2, NOP53, CCDC90B, TRIM59, SAMD4A, SLC44A1, KLF10, CREB3L2, SIX5, PHLDA1, PTPN13, RPL13, MIR3193, MIR3175, LY6K, GPR39, NEAT1, HNRNPD,
SSR3, MIR4280, ANGPTL4, KCNK2, PHF8, GLIPR1L1, RHBDF1, MIR554, RMRP, STAG2, DMPK, AFMID, EPC1, FER1L6-AS1, SERTAD2, CYBRD1, PTPN14, ODAD3, FSCN1, PLXDC1, EIF4A2, S100A10, RARA, TAGLN2, ANTXR2,
HTR1D, ACOT11, KRT7, ITPKC, SYDE1, NOCT, FUT8, STX18, HSPB6, BIRC2, ZFAND5, NR4A3, RNU11, KDSR, JADE1, PDCD1LG2, MUCL3, TRA2B, KIF23, RAB11A, ALOXE3, NR1D2, LOXL1, JUN, PANX1,
HDAC7, PKP4, AMOTL2, DDX5, HMGN4, ZMYND11, PICALM, KRT33B, ZCCHC4, PLEKHG4, LINC00273, ERCC1, MIR760, MYL12A, BSCL2, GATA3, SMC3, RUNX1T1, MESTIT1, HCG11, CEP95, ITGA2, LINC00161, ALCAM, SKA2,
LINC00265, MALT1, TSC22D2, KNL1, ARHGEF17, TRAPPC3, MT2A, MALAT1, MIR1915, SMARCD2, TNIK, BCAT1, TIA1, EHBP1, NAP1L1, B3GNT2, SERPINE1, KMT2E-AS1, RBM17, COTL1, VCL, FANCC, MIR1245A, MAML1, STX18-AS1,
CCDC121, RTN4, SHF, AP4M1, HES7, CTF1, HSPA8, PARP2, ITGBL1, SLC37A3, CCL2, CAVIN1, GSTA4, TRAM1, FSTL3, MIR22HG, RALA, ADAMTS12, GNG3, ILF3, WDFY1, RPSAP52, MIR636, AJUBA, GPX4,
HCFC1, ADAMTS14, HNRNPA2B1, TNFRSF12A, LMO7, SRRT, WDR81, SMARCC2, COLEC12, RNU6ATAC, POLR2L, CIRBP, PRKCSH, CIRBP-AS1, ARSJ, LUC7L2, SACM1L, SCRN1, VTRNA1-3, NFKBIA, ZBED5, MYL12B, MIR4470, IL7R, AHNAK,
CNN2, STRA6, BEX4, POPDC2, ASPH, ANXA2, ZNF620, COQ8B, CALD1, ITGB2, STAMBPL1, ESRP2, PRRT4, SEMA3C, NEK6, SLC2A2, DPP9, ARF6, NEMF, SNORD103C, IFIT3, FAP, MIR3648-1, TMEM205, WDR74,
GINS1, RPL26, CLDN12, GSK3B, GLIPR1L2, H2AC6, MCM7, FEM1A, CCN1, CTHRC1, IRF2BPL, ZC3H6, CELSR3, ASB5, PLAC8, MIR1245B, TEAD1, RPPH1, MIR3148, HIVEP1, KRTAP21-3, SNORD68, MIR620, UPP1, ATAD2,
TMSB4X, EIF5, PAM, ATXN2L, PLEKHA2, DRC8, TSSC4, ZNF367, NDUFS7, MIR4289, MIR218-2, MFSD11, PPP6R3, TPM1, WTIP, SLFN12, RNASE4, TTC21B, IER2, NNMT, MIR663B, ARID5B, GPCPD1, SLC38A2, TK1,
SRSF5, MEMO1, DNAJB4, PTPN21, DSTN, ID3, CLU, MIR30A, SVOPL, LATS2, CCDC148, MAGI1, GPN1, PLD1, DUSP6, TMEM187, PXDN, STX10, TRIB1, CDC42EP1, ID1, CCDC159, PLEKHG2, SEC22B, COL1A1,
HRH1, CCDC63, SLC12A8, ACTRT3, RRAD, CAPN2, ASXL1, MIR4638, PAPSS1, MIR22, VCAM1, VPS28, CD151, DNAJB8, LTA4H, IVL, HSPA5, PRMT5, SH2D5, FRMD5, SOCS2, DNAJB5, FZD6, WBP4, SPARC,
ZDHHC8BP, VIM, FLNC, MIRLET7BHG, LINC00525, MIR1284, POLG, SEH1L, TMEM200B, ADAM33, VIP, H2BC4, USP32, PPP1R15B, TSPAN4, KCTD11, NCRUPAR, HCFC1R1, TRAF3IP2-AS1, THOC6, MIR3668, S100A13, TGFBR2, DUSP4, DAW1,
TPBG, REPS1, TENT5B, OLFML3, CAV1, DUSP2, HNMT, CASZ1, LASP1
